Organism: Homo sapiens
Source: Harmonizome dataset GEO Signatures of Differentially Expressed Genes for Diseases
Set type: disease perturbation
Association: gene-disease associations by differential expression of gene following disease perturbation
Measurement: gene expression by microarray

Increased expression (300):
DVL3, CHMP4B, TCIRG1, COG3, MAU2, NMRAL1, ZNF710, SCUBE1, RASGEF1A, FOXD3, MUTYH, LENG8, PRMT3, CHRD, EIF2AK4, FAM171A1, NALCN, RABGAP1, PAN3, RTN1, XRN1, AFAP1, SLC16A1, COX15, PNPLA3,
DDX31, ENKD1, EPHB3, MYEF2, ASPSCR1, PIH1D2, NEFH, MAPK4, MFAP1, SIX3, LIPT2, MAT2A, CDK14, PNPLA6, VASH2, GARNL3, UBE4A, MSMP, ADORA2A, PTDSS1, LALBA, PEX5, GNA15, INTS4, N4BP2L1,
PACS1, NR2C1, PHETA2, ATP2C1, CNOT9, PCYT1A, ACTR2, SLC2A13, RANGAP1, FBXO34, ROBO1, GJB4, SMCHD1, PSMD11, SLC35B1, AHRR, SNAP91, MGAT5B, HIP1R, GDA, VPS13D, BECN1, CDC45, GJD2, CHMP2B,
RBM12, RTN3, CDCA5, CACNA1B, SCAF8, DGKQ, TBC1D8, CDC40, KIF12, EVL, CLASP2, MEF2B, DRC4, B4GALT5, KDM5B, CLK4, UBA1, RBFOX1, TMEM171, CYRIA, SULT2B1, WDPCP, WFDC2, SLC26A6, BMF,
ITFG1, KDM4B, IGDCC3, PARP6, MRE11, OPA1, LRRC41, SLC6A15, EXOSC2, DOCK9, LGMN, CX3CR1, HUS1, ATAD5, PSMC4, GARS1, DTX4, FAM168A, GOT2, SDCBP, STOX2, DHX57, KCNK3, PDE8B, CHD2,
GCNT2, UBE2G1, MED1, BMAL2, CHFR, LENEP, FGF4, RGS8, UBE2J1, RGS14, ETV2, CLEC9A, DGUOK, CPB1, TXLNA, SLC17A6, HSD17B14, DYNC2I1, GUCA2B, ANKRD12, KCNQ5, SEL1L, CPNE7, YBX2, TTYH3,
ATP2B4, SAMD4B, FOSL1, DCLRE1C, GLOD5, SPAG11B, ZNF780B, CBX7, EARS2, ATP1B1, PLEK2, RAB2B, CD86, MED12, FGFR4, IGF2R, ARNT2, TMEM41B, MRM2, CYP21A2, SLC5A6, NFYA, CACNG4, ATXN3, LRFN3,
TMEM63A, CLTC, HIF1A, OLAH, ZDHHC9, NF1, MED23, UNC13B, DLGAP5, TRIM32, UBAP2, ZNF787, FBXL6, ELMO2, GRIN2A, BMP3, FLT1, UPK1B, ATN1, USP5, BAIAP2, DNALI1, CRYZL1, KIF2A, ZP3,
ALB, WDR31, CPEB3, TERF2IP, ATP6V0D1, GAB2, ZDHHC23, ZNF362, TRIM65, NTN1, DDIT4, SLC6A6, ACAP1, ZDHHC13, DCAF4, LIMS1, RNF20, USP10, TNR, FXYD4, UBE3D, TOP3B, SLC49A4, MT-CO2, NPW,
DOC2B, EPM2AIP1, CBLIF, SLC35H1, NUMA1, KRT36, SHOC2, CNKSR2, SCN7A, ATP2A2, CNKSR1, MARCHF2, BPIFB2, CARS2, TNRC6A, ETF1, ATXN10, GIT2, RFWD3, RERG, RBM44, NME4, USP9X, KLHL35, LAMA1,
PLPP6, JAK1, HSF2BP, ABCF2, ADAM2, CAMK4, DMD, WAPL, UBQLN3, PROKR2, RB1, RNASEK, PRRT4, SFXN1, CELA2A, CACNA1D, GLT8D2, FBXL8, NEO1, OGT, NANP, HDLBP, GALP, KLHL7, GALC,
ALOX5, SLC39A14, KIDINS220, ACTG1, CDIPT, UNC5A, FGF21, CLCN5, NEK7, ZFP57, CLCN6, SHE, YPEL4, MEF2D, MEGF8, ZFYVE1, RPUSD1, RAB25, MON2, CRYGA, CACUL1, KRT14, LRRC57, MATR3, ITGAM

Decreased expression (300):
MTO1 TRMT44 IL17RC PARD3 PTGIS DUSP23 ACOT1 LRRK1 CRABP1 DDB2 ZNF213 SLC6A9 POP7 CDK5R2 NOS3 RANBP1 HOXC5 CMTM4 WNK4 PPP1R13L DSN1 KIFC1 LRFN1 CDC14B PON1
SNRNP40 KLF9 TNMD UCP3 KRT1 NAV2 KIF11 CSF2RB ENGASE SLC30A1 KLC3 RPP14 GPR27 ZNF410 ARNT KLHL36 RPUSD4 MRPL12 NOVA2 TSC1 ZNF76 H6PD PRSS36 CSF2RA MOK
SP3 AMDHD2 SCNN1B OSBPL10 FOXM1 PTCH1 NSD1 AGT CPA3 FSCN3 GSG1 SLC25A19 ACRBP BBS9 FANCF MS4A1 NEU2 SLC5A5 MGAT3 LARP7 RWDD1 SLC2A5 SFTPD AGFG2 MELK
HJURP PCF11 NUP188 DCHS1 SH3BP1 GPR107 PSCA FKBPL NPHP4 KIF18B OTUD3 PPARA ACAD11 DENND2D VEGFC UPB1 UBE2L6 TRMT61A SLC9A2 COX4I2 SGCG TMT1B GRID1 CMTM8 GOSR2
CALCRL ZSCAN10 ANGPTL6 NEUROD2 ZNF593 PLG LRBA ZNF653 GRWD1 CDC25A UBIAD1 GPR62 PRTG CD3G METTL18 TREX2 ZUP1 RCBTB2 PLK1 PIMREG PDZD2 SULF1 MAPKAPK5 EFNA2 RCOR2
CAPN8 SCN2B VARS2 VSTM2B MCM3 SPHK1 ZNF474 EIF2B4 MED4 ATIC DLL3 F9 MAPK8IP2 COL23A1 SUSD3 CASP9 THOC3 SESN3 RFX1 PDE6H INKA1 DNAAF3 COQ9 ZNF827 PRKN
GSE1 CLPX CA7 TAF8 KLHDC8A EOGT ZNF575 NLE1 CHST11 DNAJC30 VSIG10L SLC46A1 ATAD2 TSEN2 VIPR2 TST AGTR2 SLC15A1 CFTR MIER2 TCF20 ATP10A GRIN2B PRICKLE3 BCL9
GANC TAS2R41 OXT ASRGL1 POMC ALS2CL CAP2 GCKR TAP1 SLC25A23 GABBR1 NR2F6 DESI2 ARMC2 CAMK2N2 TMEM108 RNF187 DDX59 WDR70 TFG GPR176 CFDP1 TMEM252 TSPAN5 CLOCK
EFNB3 ACOT8 DRG2 CNTLN RASSF1 LRRC32 NUDT8 EPPIN-WFDC6 PDGFA DMKN SIRT6 ALDOB KIF20A IPO9 ACTN4 FEV MARCHF9 OXA1L FBXO31 SPINK5 POU3F2 YTHDF1 PRKRIP1 AADAT PODNL1
TMEM101 MAPK1 SUMF2 TKFC NIF3L1 WNT10A SCARF1 SOX30 TARBP2 EXO1 POU2AF1 GMPPB TAS1R3 NFAM1 COL9A2 PRSS35 ALDH16A1 PLAGL2 CDCA3 FIBIN NAT8B SRF HNF4A ALPK2 NR1H4
SACM1L LRP2 RAD9B WWP2 PMS2 COL4A4 NRTN NLGN2 MARCHF10 COL6A3 PTH1R POP5 LAD1 RHBDL3 THUMPD2 NFATC2 SACK1D GDF6 MSX2 SGCA GALR3 JDP2 BTBD17 PARVG STAR
PLBD1 PPP6C FOXI2 SEC14L1 CACNG8 ADD2 ZBTB12 HAS2 DUT WWC1 AP4S1 PRPF19 POLM MTF2 TRUB1 RNASEH2B PNKD SLC38A4 ATP23 RASL10A TMCO6 SHMT2 GTF3C2 PDE7B OPRM1

Gene set: Neurological pain disorder_Dorsal Root Ganglia_GSE15041
Study: GSE15041
Link: http://www.ncbi.nlm.nih.gov/geo/query/acc.cgi?acc=GSE15041
